Organism: Homo sapiens
Source: Human Phenotype Ontology gene annotations

Genes with this phenotype in their diseases (1):
- SLURP1 (secreted LY6/PLAUR domain containing 1): Mal de Meleda (ORPHA:87503, frequent)

Phenotype: Hyperkeratosis with erythema
Identifier: HP:0007390
Parent terms: is a Hyperkeratosis
